Organism: Homo sapiens
Source: Gene Ontology annotations
Aspect: molecular function
Evidence codes: IDA direct assay; IEA electronic annotation

Genes annotated directly (1):
- DHRSX (dehydrogenase/reductase X-linked): enables, IDA (part of dolichyl monophosphate biosynthetic process; occurs in lipid droplet) PMID:38821050; IEA

GO term: dolichal reductase (NADPH) activity
Catalysis of the reaction: a di-trans,poly-cis-dolichol + NADP+ = a di-trans,poly-cis-dolichal + NADPH + H+.
Identifier: GO:0160197
Synonyms: dolichal reductase [NAD(P)+] activity
Parent terms: is a oxidoreductase activity, acting on the CH-CH group of donors, NAD or NADP as acceptor
